Organism: Drosophila melanogaster
Source: Gene Ontology annotations
Aspect: biological process
Evidence codes: IDA direct assay

Genes annotated directly (1):
- Naa80 (N(alpha)-acetyltransferase 80): involved in, IDA PMID:29581307

GO term: N-terminal peptidyl-aspartic acid acetylation
The acetylation of the N-terminal aspartic acid of proteins; catalyzed by aspartate N-acetyltransferase.
Identifier: GO:0017190
Parent terms: is a N-terminal protein amino acid acetylation
